# positive regulation of receptor-mediated endocytosis

Organism: Aspergillus nidulans FGSC A4
Source: Gene Ontology annotations
Aspect: biological process
Evidence codes: IEA electronic annotation

Any process that activates or increases the frequency, rate or extent of receptor mediated endocytosis, the uptake of external materials by cells, utilizing receptors to ensure specificity of transport.

Genes annotated directly (1):
- hulA: involved in, IEA

Further genes annotated to more specific terms (1):
bimG

Identifier: GO:0048260
Synonyms: positive regulation of receptor mediated endocytosis; up regulation of receptor mediated endocytosis; up-regulation of receptor mediated endocytosis; upregulation of receptor mediated endocytosis
Parent terms: is a positive regulation of endocytosis; is a regulation of receptor-mediated endocytosis
Regulates: positively regulates receptor-mediated endocytosis
Child terms with annotated genes: positive regulation of clathrin-dependent endocytosis (1)
